primary hypoalphalipoproteinemia 2
Xenopus tropicalis, Alliance of Genome Resources disease annotations

A hypolipoproteinemia that is characterized by dysfunctional apoA-I production, resulting in undetectable levels of apoA-I in serum and in markedly low levels of serum high density lipoprotein cholesterol, is generally an autosomal recessive disorder associated with extensive atherosclerosis, xanthomas, and corneal opacities, and that has material basis in homozygous, compound heterozygous, or heterozygous mutation in the APOA1 gene on chromosome 11q23.

Identifier: DOID:0080958
Synonyms: APOA1 Deficiency; APOA1-RELATED CONDITION; apolipoprotein A-I deficiency; CORNEAL CLOUDING DUE TO APOLIPOPROTEIN A-I DEFICIENCY; deficiency of apolipoprotein A-I
Parent terms: is a apolipoprotein C-III deficiency; is a Hypoalphalipoproteinemias
Evidence codes: IEA electronic annotation

Associated genes (2):
- apoa1 (apolipoprotein A-I): implicated via orthology, IEA based on APOA1 (Hsa)
- XB5857568 (provisional ortholog of apolipoprotein A1): implicated via orthology, IEA based on APOA1 (Hsa)
